microRNA set: NONHSAG040194
Species: Homo sapiens
Database: miEAA, NPInter mature

microRNAs (57):
hsa-miR-129-2-3p, hsa-miR-129-5p, hsa-miR-130a-3p, hsa-miR-139-3p, hsa-miR-140-3p, hsa-miR-141-3p, hsa-miR-154-3p, hsa-miR-18a-3p, hsa-miR-18b-5p, hsa-miR-190a-5p, hsa-miR-190b-5p, hsa-miR-200a-5p, hsa-miR-216a-3p, hsa-miR-218-1-3p, hsa-miR-221-3p, hsa-miR-23a-3p, hsa-miR-23b-3p, hsa-miR-23c, hsa-miR-25-3p, hsa-miR-28-3p, hsa-miR-300, hsa-miR-301b-3p, hsa-miR-3064-3p, hsa-miR-3118, hsa-miR-3139,
hsa-miR-320b, hsa-miR-320c, hsa-miR-320d, hsa-miR-339-5p, hsa-miR-34a-3p, hsa-miR-34c-5p, hsa-miR-363-5p, hsa-miR-367-3p, hsa-miR-376a-3p, hsa-miR-376b-3p, hsa-miR-379-3p, hsa-miR-381-3p, hsa-miR-410-3p, hsa-miR-4429, hsa-miR-449a, hsa-miR-449b-3p, hsa-miR-454-3p, hsa-miR-455-3p, hsa-miR-4735-5p, hsa-miR-487a-3p, hsa-miR-489-3p, hsa-miR-493-5p, hsa-miR-495-3p, hsa-miR-542-3p, hsa-miR-543,
hsa-miR-5688, hsa-miR-582-3p, hsa-miR-6884-5p, hsa-miR-708-3p, hsa-miR-9-5p, hsa-miR-92a-1-5p, hsa-miR-92b-3p
